# Rara (retinoic acid receptor, alpha)

Organism: Mus musculus
Source: TransmiR v3, ChIP-seq

Level 1: binding at a predicted promoter (37):
mmu-mir-101c, mmu-mir-12180, mmu-mir-12191, mmu-mir-12192, mmu-mir-12197, mmu-mir-12201, mmu-mir-1893, mmu-mir-1936, mmu-mir-1945, mmu-mir-1968, mmu-mir-1970c, mmu-mir-26a-2, mmu-mir-3069, mmu-mir-3075, mmu-mir-3083b, mmu-mir-30c-1, mmu-mir-30e, mmu-mir-3473c, mmu-mir-484, mmu-mir-5112, mmu-mir-5113, mmu-mir-5136, mmu-mir-546, mmu-mir-5615-1, mmu-mir-5627,
mmu-mir-6236, mmu-mir-6365, mmu-mir-6546, mmu-mir-6899, mmu-mir-6927, mmu-mir-6998, mmu-mir-7011, mmu-mir-7022, mmu-mir-7240, mmu-mir-7653, mmu-mir-7659, mmu-mir-92b

Level 2: binding at a promoter supported by high-throughput data (104):
- mmu-mir-101b
- mmu-mir-103-2
- mmu-mir-107
- mmu-mir-1291
- mmu-mir-148b
- mmu-mir-1843a
- mmu-mir-1843b
- mmu-mir-185
- mmu-mir-1892
- mmu-mir-1894
- mmu-mir-191
- mmu-mir-1929
- mmu-mir-1931
- mmu-mir-1938
- mmu-mir-193a
- mmu-mir-1942
- mmu-mir-1947
- mmu-mir-1948
- mmu-mir-1956
- mmu-mir-1957a
- mmu-mir-1981
- mmu-mir-1982
- mmu-mir-1b
- mmu-mir-207
- mmu-mir-22
- mmu-mir-3057
- mmu-mir-3058
- mmu-mir-3064
- mmu-mir-3076
- mmu-mir-3077
- mmu-mir-3084-2
- mmu-mir-3091
- mmu-mir-30a
- mmu-mir-30c-2
- mmu-mir-320
- mmu-mir-331
- mmu-mir-339
- mmu-mir-3473e
- mmu-mir-3473g
- mmu-mir-3535
- mmu-mir-423
- mmu-mir-425
- mmu-mir-491
- mmu-mir-5106
- mmu-mir-5121
- mmu-mir-5122
- mmu-mir-5123
- mmu-mir-5130
- mmu-mir-5131
- mmu-mir-5133
- mmu-mir-5618
- mmu-mir-5623
- mmu-mir-6371
- mmu-mir-677
- mmu-mir-6901
- mmu-mir-6905
- mmu-mir-6910
- mmu-mir-692-2
- mmu-mir-692-3
- mmu-mir-6920
- mmu-mir-6921
- mmu-mir-6922
- mmu-mir-6925
- mmu-mir-6928
- mmu-mir-6930
- mmu-mir-6935
- mmu-mir-6945
- mmu-mir-6951
- mmu-mir-6953
- mmu-mir-6959
- mmu-mir-6962
- mmu-mir-6964
- mmu-mir-6978
- mmu-mir-6979
- mmu-mir-6988
- mmu-mir-6996
- mmu-mir-6997
- mmu-mir-7019
- mmu-mir-7021
- mmu-mir-7026
- mmu-mir-7030
- mmu-mir-7031
- mmu-mir-704
- mmu-mir-7041
- mmu-mir-7048
- mmu-mir-7051
- mmu-mir-706
- mmu-mir-7069
- mmu-mir-7079
- mmu-mir-7088
- mmu-mir-7090
- mmu-mir-7116
- mmu-mir-7219
- mmu-mir-744
- mmu-mir-761
- mmu-mir-7650
- mmu-mir-7652
- mmu-mir-7655
- mmu-mir-7661
- mmu-mir-7663
- mmu-mir-7682
- mmu-mir-7a-1
- mmu-mir-8114
- mmu-mir-9769
